mitochondrial complex III deficiency nuclear type 2
Xenopus tropicalis, Alliance of Genome Resources disease annotations

A mitochondrial metabolism disease characterized by motor disability, with ataxia, apraxia, dystonia, and dysarthria, associated with necrotic lesions throughout the brain and has material basis in mutation in the TTC19 gene on chromosome 17. It has an autosomal recessive inheritance pattern.

Identifier: DOID:0060351
Synonyms: MC3DN2
Parent terms: is a mitochondrial complex III deficiency
Evidence codes: IEA electronic annotation

Associated genes (1):
- ttc19 (tetratricopeptide repeat domain 19): implicated via orthology, IEA based on TTC19 (Hsa), Ttc19 (Dme)
